# neuronal dense core vesicle exocytosis

Organism: Homo sapiens
Source: Gene Ontology annotations
Aspect: biological process
Evidence codes: ISS sequence or structural similarity

The secretion of molecules (e.g. neuropeptides, insulin-related peptides or neuromodulators such as serotonin and dopamine) contained within a neuronal dense core vesicle by fusion of the granule with the plasma membrane of a neuron in response to increased cytosolic calcium levels.

Genes annotated directly (2):
- UNC13B (unc-13 homolog B): involved in, ISS
- UNC13A (unc-13 homolog A): involved in, ISS

Further genes annotated to more specific terms (4):
- SNAP25 (synaptosome associated protein 25)
- STXBP1 (syntaxin binding protein 1)
- STXBP2 (syntaxin binding protein 2)
- STXBP3 (syntaxin binding protein 3)

Identifier: GO:0099011
Parent terms: is a dense core granule exocytosis
Child terms with annotated genes: presynaptic dense core vesicle exocytosis (4)
